Organism: Candidozyma auris
Source: Gene Ontology annotations
Aspect: biological process
Evidence codes: IEA electronic annotation

Genes annotated directly: acts upstream of or within, IEA (6):
B9J08_004414, B9J08_004801, CJI97_003568, B9J08_003154, B9J08_003494, B9J08_004807

GO term: tRNA 5'-leader removal
Generation of the mature 5'-end of the tRNA, usually via an endonucleolytic cleavage by RNase P.
Identifier: GO:0001682
Synonyms: tRNA 5' leader removal
Parent terms: is a tRNA 5'-end processing
